microRNA set: 6-phosphofructo-2-kinase activity (GO:0003873)
Species: Homo sapiens
Database: miEAA, GO Annotations indirect mature

microRNAs (74):
hsa-miR-548t-5p hsa-miR-6780a-5p hsa-miR-491-5p hsa-miR-3689b-3p hsa-miR-1273h-5p hsa-miR-6780b-5p hsa-miR-7106-5p hsa-miR-6759-3p hsa-miR-149-3p hsa-miR-181a-5p hsa-miR-6782-3p hsa-miR-3185 hsa-miR-3184-5p hsa-miR-106a-5p hsa-miR-4306 hsa-miR-4481 hsa-miR-548ah-5p hsa-miR-122-5p hsa-miR-3609 hsa-miR-585-5p hsa-miR-183-5p hsa-miR-4644 hsa-miR-526b-3p hsa-miR-548n hsa-miR-552-3p
hsa-miR-1296-3p hsa-miR-1185-1-3p hsa-miR-4728-5p hsa-miR-125a-3p hsa-miR-21-5p hsa-miR-3689a-3p hsa-miR-92b-3p hsa-miR-4271 hsa-miR-6892-3p hsa-miR-185-5p hsa-miR-6779-5p hsa-miR-6840-5p hsa-miR-26b-5p hsa-miR-6799-5p hsa-miR-335-5p hsa-miR-6785-5p hsa-miR-30b-3p hsa-miR-3689c hsa-miR-4784 hsa-miR-4693-3p hsa-miR-3150b-3p hsa-miR-20a-5p hsa-miR-1291 hsa-miR-1233-5p hsa-miR-377-3p
hsa-miR-93-5p hsa-miR-548az-5p hsa-miR-6883-5p hsa-miR-330-3p hsa-miR-6778-5p hsa-miR-382-5p hsa-miR-6865-3p hsa-miR-4725-3p hsa-miR-106b-5p hsa-miR-519d-3p hsa-miR-6758-5p hsa-miR-1185-2-3p hsa-miR-17-5p hsa-miR-376a-3p hsa-miR-6775-3p hsa-miR-6856-5p hsa-miR-2110 hsa-miR-96-5p hsa-miR-4745-5p hsa-miR-423-5p hsa-miR-1271-5p hsa-miR-182-5p hsa-miR-20b-5p hsa-miR-765
